Organism: Homo sapiens
Source: DSigDB
Evidence: Therapeutic Target Database

Inhibitor (4):
FLT3, KDR, RET, KIT

Multitarget (3):
- FLT3 (fms related receptor tyrosine kinase 3)
- KIT (KIT proto-oncogene, receptor tyrosine kinase)
- KDR (kinase insert domain receptor)

Drug s (3):
FLT3 KDR KIT

Compound: Sunitinib
